GRK7 (Homo sapiens): relations recorded in curated interaction databases

GRK7 interacts with ACACB (BioGRID) [PMID 33961781]; AHNAK (IntAct/BioGRID) [PMID 32707033]; CDC37 (IntAct/BioGRID) [PMID 32707033]; CPVL (IntAct/BioGRID) [PMID 32707033]; DSC1 (BioGRID) [PMID 33961781]; FAAP100 (BioGRID) [PMID 33961781]; FKBP8 (IntAct/BioGRID) [PMID 32707033]; H2AZ1 (IntAct/BioGRID) [PMID 32707033]; HDLBP (BioGRID) [PMID 33961781]; HSP90AA1 (IntAct/BioGRID) [PMID 22939624, 32707033, 33961781]; HSP90AB1 (IntAct/BioGRID) [PMID 22939624, 32707033]; HSP90AB3P (BioGRID) [PMID 33961781]; MKI67 (IntAct/BioGRID) [PMID 32707033]; MOGS (IntAct/BioGRID) [PMID 32707033]; NEDD4 (BioGRID) [PMID 19953087]; PDE6D (HPRD) [PMID 16473576]; SFN (IntAct) [PMID 36931259]; SLC35E1 (IntAct/BioGRID) [PMID 32707033]; TESK1 (IntAct/BioGRID) [PMID 32707033]; THUMPD3 (BioGRID) [PMID 33961781]; TIMM21 (IntAct/BioGRID) [PMID 32707033]; TOP2A (IntAct/BioGRID) [PMID 32707033]; WTAP (IntAct/BioGRID) [PMID 32707033]; YWHAE (IntAct) [PMID 36931259]; ZYG11B (BioGRID) [PMID 33961781].